non-Hodgkin lymphoma
Mus musculus, Alliance of Genome Resources disease annotations

A lymphoma that is characterized as any kind of lymphoma except Hodgkin's lymphoma.

Identifier: DOID:0060060
Synonyms: diffuse lymphoma; diffuse lymphomas; diffuse mixed cell lymphoma; diffuse mixed-cell lymphomas; diffuse mixed small and large cell lymphoma; Diffuse Small Cleaved Cell Lymphoma
Parent terms: is a lymphoma
Child terms with annotated genes: T-cell non-Hodgkin lymphoma (71); B-cell lymphoma (188)
Evidence codes: IEA electronic annotation; TAS traceable author statement

Associated genes (24):
- Anxa7 (annexin A7): marker via orthology, IEA based on ANXA7 (Hsa)
- Atr (ataxia telangiectasia and Rad3 related): implicated via orthology, IEA based on MEC1 (Sce)
- Bcl10 (B cell leukemia/lymphoma 10): implicated via orthology, IEA based on BCL10 (Hsa)
- Ccnd1 (cyclin D1): implicated via orthology, IEA based on CCND1 (Hsa)
- Cd40 (CD40 antigen): implicated via orthology, IEA based on CD40 (Hsa)
- Cd79b (CD79B antigen): implicated via orthology, IEA based on CD79B (Hsa)
- Ctla4 (cytotoxic T-lymphocyte-associated protein 4): implicated via orthology, IEA based on CTLA4 (Hsa)
- Ephx1 (epoxide hydrolase 1, microsomal): implicated via orthology, IEA based on EPHX1 (Hsa)
- Fcgr2b (Fc receptor, IgG, low affinity IIb): implicated via orthology, IEA based on FCGR2A (Hsa)
- Fcgr3 (Fc receptor, IgG, low affinity III): implicated via orthology, IEA based on FCGR2A (Hsa)
- Gpx1 (glutathione peroxidase 1): implicated via orthology, IEA based on GPX1 (Hsa)
- Hdac9 (histone deacetylase 9): implicated via orthology, IEA based on HDAC9 (Hsa)
- Icam1 (intercellular adhesion molecule 1): marker via orthology, IEA based on ICAM1 (Hsa)
- Igf2r (insulin-like growth factor 2 receptor): marker via orthology, IEA based on IGF2R (Hsa)
- Kmt2a (lysine (K)-specific methyltransferase 2A): implicated via orthology, IEA based on KMT2A (Hsa)
- Malt1 (MALT1 paracaspase): implicated via orthology, IEA based on MALT1 (Hsa)
- Mtrr (5-methyltetrahydrofolate-homocysteine methyltransferase reductase): implicated via orthology, IEA based on MTRR (Hsa)
- Mtss1 (MTSS I-BAR domain containing 1): implicated, TAS (Mtss1<Gt(CSC156)Byg>) PMID:22081072
- Pon1 (paraoxonase 1): implicated via orthology, IEA based on PON1 (Hsa)
- Prf1 (perforin 1 (pore forming protein)): implicated via orthology, IEA based on PRF1 (Hsa)
- Rad54b (RAD54 homolog B (S. cerevisiae)): implicated via orthology, IEA based on RAD54B (Hsa)
- Rad54l (RAD54 like (S. cerevisiae)): implicated via orthology, IEA based on RAD54L (Hsa)
- S1pr2 (sphingosine-1-phosphate receptor 2): implicated, TAS (S1pr2<tm1Ajml>) PMID:19903857
- Tmem260 (transmembrane protein 260): implicated via orthology, IEA based on TMEM260 (Hsa)

Further genes annotated to more specific terms (219):
Smurf2, Flt3l, Gstm6, Mefv, Cyp2c29, Cdkn1a, Stat4, Fgg, Xrcc4, Nfkbia, Ccl26, Ercc1, Cyp3a41a, Cyp1a1, Pf4, Bcl2, Gstt1, Sparc, Ranbp2, Cyp2c38, Fasl, Gnas, Akr1c19, Vegfa, Ier3,
Il4ra, Aicda, Dot1l, Cyp2d40, Fto, Rpl5, H2-Aa, Cyp2d10, Akr1c12, Atp6v1b1, Gstp1, Tal2, Abcg3, Rragc, Nras, Mtr, Myb, Cd22, Tfpi, Bcl11a, Mir320, Ccnd3, Lgals1, Sod2, Il1rn,
Hif1a, Spp1, Lig4, Mki67, Xrcc3, Tnfrsf10b, Cyp3a16, Nefh, Met, Gpx3, Kdsr, Dicer1, Cbx7, Thbd, Rpl10l, Il1a, Pecam1, Ccn1, Irf4, Mthfr, Cyp2c39, Hmga1, Phf6, Cyp2c37, Cyp2d22,
Cyp3a41b, Ezh2, Akr1c14, Akr1c20, Tnfrsf17, Il6, Dis3, Gstm3, Lyl1, Nox1, Ccr6, Cyp2d9, Birc3, Chi3l1, B2m, Cd163, Trp53, Cyp3a59, Robo1, Il5, Dnmt3a, Mir23b, Junb, Cxcr4, F3,
Gstp3, Ace, Cyp2c50, Rbp1, Dkc1, Cyp2d26, Exosc2, Xdh, Nfatc2, Ikzf1, Fcgr4, Flt3, Ercc2, H19, Tfrc, Havcr2, Bcl2l2, Tert, Myd88, Vma21, H2-Ab1, Cyp3a13, Gstm2, Rc3h1, Nono,
Cfhr1, Polr1g, Rpl11, Brd2, Cd46, Cyp3a25, Alb, Mir155, Clu, Rarres1, Ccl20, Cd40lg, Foxp3, Xrcc5, Ms4a1, Zeb2, Nbn, Atp6v1b2, Cntn2, Nqo1, Il4, Xrcc1, Cyp3a44, Stat5a, Cd274,
Nup98, Jak1, Jak3, Kdm2b, Ifng, Cd80, F13a1, Sdc1, Cd68, Tgfb1, Cyp2d11, Il18, Calr, Akr1c18, Cdkn2b, Setd2, Fas, Cd86, Il21r, Stat3, Ccdc50, Cbl, Dsg2, Akr1cl, Card11,
Tnf, Cyp2d34, Notch1, Notch2, Hfe, Apoe, Cyp2d12, Akr1c6, Cyp3a11, Tnfsf13, Abcb1b, Btk, Xpo5, Eng, Hk1, Mir17, Pml, Tcl1, Rpl10, Irf8, Kras, Gstp2, Tyms, Akr1c21, Dnmt3b,
Pdgfra, Rragd, Abcb1a, Bcl6, Myc, Prdm1, Akr1c13, Cdkn2a, Abl1, Gstm1, Bcl2l10, Pramel13, Il1b, Fgfr1, Il10, Abcg2, Tlx1, Ccnd2, Maf
